Organism: Homo sapiens
Source: Alliance of Genome Resources disease annotations
Evidence codes: IAGP association of genotype and phenotype

Associated genes (1):
- DSTYK (dual serine/threonine and tyrosine protein kinase): implicated, IAGP

Disease: congenital anomalies of the kidney and urinary tract 1
A congenital anomalies of the kidney and urinary tract that has material basis in heterozygous mutation in the DSTYK gene on chromosome 1q32.
Identifier: DOID:0080206
Synonyms: CAKUT1; congenital anomalies of kidney and urinary tract 1; nonsyndromic renal hypodysplasia 1; RHDNS1
Parent terms: is a congenital anomalies of the kidney and urinary tract
